Disease: Yu-Kury neurodevelopmental syndrome
Species: Homo sapiens
Database: Alliance of Genome Resources disease annotations
Description: An autosomal dominant intellectual developmental disorder characterized by developmental delay, speech delay, motor delay, and intellectual disability that has material basis in heterozygous mutation in the PSMC5 gene on chromosome 12q23.
Identifier: DOID:0070695
Parent terms: is a autosomal dominant intellectual developmental disorder
Evidence codes: IAGP association of genotype and phenotype

Associated genes (1):
- PSMC5 (proteasome 26S subunit, ATPase 5): implicated, IAGP
